Organism: Homo sapiens
Source: Blood transcription modules (Li and others, 2014)

Genes (10):
CDH5, FMO3, FLRT2, MXRA5, LUM, PLSCR4, PROS1, MEOX2, TMEM47, ABI3BP

Module: TBA (source: B cells) (M217)
